# mmu-miR-429

Organism: Homo sapiens
Source: miRecords validated targets

Validated targets (1):
- ZEB2 (zinc finger E-box binding homeobox 2): PMID 18411277
